# chemical compound accumulation: decreased (acetate)

Organism: Saccharomyces cerevisiae S288C
Source: Saccharomyces Genome Database phenotype annotations

Genes whose perturbation gives this phenotype (9):
- ALD5 (aldehyde dehydrogenase (NAD(P)(+)) ALD5): null, classical genetics PMID:15256563
- ALD6 (aldehyde dehydrogenase (NADP(+)) ALD6): null, classical genetics PMID:15256563
- FYV10 (glucose-induced degradation complex subunit FYV10): null, homozygous diploid, decreased levels of acetate relative to wt PMID:32248437
- GID8 (glucose-induced degradation complex subunit GID8): null, homozygous diploid, decreased levels of acetate relative to wt PMID:32248437
- RMD5 (ubiquitin-protein ligase RMD5): null, homozygous diploid, decreased levels of acetate relative to wt PMID:32248437
- UBC8 (E2 ubiquitin-conjugating protein UBC8): null, homozygous diploid, decreased levels of acetate relative to wt PMID:32248437
- VID24 (glucose-induced degradation complex subunit VID24): null, homozygous diploid, concentration of acetate in the supernatant is decreased PMID:32248437; null, homozygous diploid, decreased levels of acetate relative to wt PMID:32248437
- VID28 (glucose-induced degradation complex subunit VID28): null, homozygous diploid, decreased levels of acetate relative to wt PMID:32248437
- VID30 (glucose-induced degradation complex subunit VID30): null, homozygous diploid, decreased levels of acetate relative to wt PMID:32248437

Parent terms: is a chemical compound accumulation: decreased
